Organism: Nakaseomyces glabratus CBS 138
Source: Gene Ontology annotations
Aspect: molecular function
Evidence codes: IDA direct assay; IEA electronic annotation

Genes annotated directly (1):
- FMNAT: enables, IDA PMID:19375431

Genes annotated directly: enables, IEA (47):
- ARO10 (phenylpyruvate decarboxylase ARO10)
- CAGL0B03597g
- CAGL0D00550g
- CAGL0D03168g
- CAGL0E05104g
- CAGL0E05610g
- CAGL0E06138g
- CAGL0F08261g
- CAGL0G06270g
- CAGL0G08085g
- CAGL0H02233g
- CAGL0H03663g
- CAGL0H04477g
- CAGL0J00209g
- CAGL0J08932g
- CAGL0K00319g
- CAGL0K02541g
- CAGL0K03421g
- CAGL0K03465g
- CAGL0K10846g
- CAGL0L00715g
- CAGL0L04268g
- CAGL0L05874g
- CAGL0L09581g
- CAGL0L11814g
- CAGL0M02365g
- CAGL0M02981g
- CAGL0M03245g
- ENO1 (phosphopyruvate hydratase ENO1)
- FRS1 (phenylalanine--tRNA ligase subunit beta)
- HIS1 (ATP phosphoribosyltransferase)
- IDH1 (isocitrate dehydrogenase (NAD(+)) IDH1)
- IDH2 (isocitrate dehydrogenase (NAD(+)) IDH2)
- IDP1 (isocitrate dehydrogenase (NADP(+)) IDP1)
- IDP2 (isocitrate dehydrogenase (NADP(+)) IDP2)
- IPP1 (inorganic diphosphatase IPP1)
- LEU2 (3-isopropylmalate dehydrogenase)
- LYS12 (homoisocitrate dehydrogenase)
- PDC1 (indolepyruvate decarboxylase 1)
- PDC5
- PGM1 (PGM1)
- PRS2 (ribose phosphate diphosphokinase subunit PRS2)
- PRS5 (ribose phosphate diphosphokinase subunit PRS5)
- PYK1
- THI3 (branched-chain-2-oxoacid decarboxylase THI3)
- THI6 (bifunctional hydroxyethylthiazole kinase/thiamine-phosphate diphosphorylase)
- UTR4 (putative acireductone synthase UTR4)

GO term: magnesium ion binding
Binding to a magnesium (Mg) ion.
Identifier: GO:0000287
Synonyms: magnesium binding; Mg binding
Parent terms: is a metal ion binding
